Disease: Knee Dislocation
Species: Rattus norvegicus
Database: Rat Genome Database disease ontology annotations
Description: Slippage of the FEMUR off the TIBIA.
Identifier: DOID:9004979
Synonyms: Knee Dislocations
Parent terms: is a Joint Dislocations; is a Knee Injuries
Evidence codes: ISO sequence orthology

Genes annotated directly (6):
- Tnxb (tenascin XB): ISO from ClinVar PMID:25741868
- Piezo2 (piezo-type mechanosensitive ion channel component 2): ISO from ClinVar PMID:28492532
- Flnb (filamin B): ISO from ClinVar PMID:16752402
- Col1a2 (collagen type I alpha 2 chain): ISO from ClinVar PMID:17078022
- Vps13b (vacuolar protein sorting 13 homolog B): ISO from ClinVar
- Ecel1 (endothelin converting enzyme-like 1): ISO from ClinVar PMID:25741868
